Organism: Rattus norvegicus
Source: Gene Ontology annotations
Aspect: molecular function
Evidence codes: IEA electronic annotation; ISO sequence orthology; ISS sequence or structural similarity

Genes annotated directly (1):
- Mdh1 (malate dehydrogenase 1): enables, ISS; IEA; ISO

GO term: (2R)-hydroxyphenylpyruvate reductase [NAD(P)H] activity
Catalysis of the reaction: (2R)-2-hydroxy-3-(4-hydroxyphenyl)propanoate + NAD(P)+ = 3-(4-hydroxyphenyl)pyruvate + NAD(P)H + H+.
Identifier: GO:0047995
Parent terms: is a (2R)-2-hydroxyacid dehydrogenase (NAD+) activity
